# congenital diarrhea 5 with tufting enteropathy

Organism: Xenopus laevis
Source: Alliance of Genome Resources disease annotations
Evidence codes: IEA electronic annotation

A congenital diarrhea characterized by intractable diarrhea of infancy with villous atrophy, absence of inflammation, and intestinal epithelial cell dysplasia manifesting as focal epithelial tufts in the duodenum and jejunum that has material basis in homozygous or compound heterozygous mutation in the EPCAM gene on chromosome 2p21.

Associated genes (2):
- epcam.L (epithelial cell adhesion molecule L homeolog): implicated via orthology, IEA based on EPCAM (Hsa)
- epcam.S (epithelial cell adhesion molecule S homeolog): implicated via orthology, IEA based on EPCAM (Hsa)

Identifier: DOID:0060776
Synonyms: congenital diarrhoea 5 with tufting enteropathy; congenital familial intractable diarrhea with epithelial or epithelium abnormalities; congenital familial intractable diarrhoea with epithelial or epithelium abnormalities; congenital tufting enteropathy; CTE; DIAR5
Parent terms: is a autosomal recessive disease; is a congenital diarrhea; is a Malabsorption Syndromes; is a Infantile Diarrhea
